# larval A1-7-innervating VO2 motor neuron

Organism: Drosophila melanogaster
Source: Alliance of Genome Resources curated wild-type expression

RP1 motor neuron of A1-7. Its dendritic arborization occupies the lateral domain of the ventral nerve cord neuropil. It exits the ventral nerve cord via the anterior root of the intersegmental nerve and innervates the VO2 muscle (Mauss et al., 2009) via type Ib boutons. Its cell body is located in the segment anterior to the muscle it innervates (Landgraf et al., 1997). During metamorphosis, these neurons that have cell bodies in the metathoracic or abdominal 1 neuromeres are re-targeted to innervate temporary eclosion muscle VL2 and become adult persistent motor neuron 14-Ib (Banerjee et al., 2016). The abdominal 2 and 3 neurons die during metamorphosis (Banerjee et al., 2016).

Genes expressed here (3):
- exex (extra-extra): (third instar larval stage, in situ reporter) PMID:27168166; (embryonic stage 16, immunohistochemistry) PMID:12417636
- trol (terribly reduced optic lobes): (embryonic stage 16, immunohistochemistry) PMID:23028146
- tup (tailup): (embryonic stage 16, in situ reporter) PMID:12417636

Identifier: FBbt:00002199
Synonyms: A1-7 MN14-Ib
Parent terms: is a larval VO2 motor neuron; is a abdominal segment motor neuron; is a larval lateral A1-7-innervating ISN motor neuron
